Organism: Homo sapiens
Source: Harmonizome dataset JASPAR Predicted Human Transcription Factor Targets 2025
Set type: transcription factor
Association: target gene-transcription factor associations predicted using known transcription factor binding site motifs
Measurement: association by computational motif search

Genes (1030):
AKAP17A, H4C15, OPN1MW3, ITGA10, API5, OR8H2, OR2L5, CCDC172, LRRC19, LRRC69, PP2D1, RFPL4AL1, TAAR8, COPS2, DTHD1, ZFAND2B, CXCL10, SLC25A46, H3C7, CYP7A1, SSU72L5, DOT1L, PDK4, CST8, DNAI7,
RFPL4A, GPR141, GMNC, OR4K17, RXFP2, CRLF2, FAM47E-STBD1, DSCAM, OR8I2, ZNF519, ADH7, TAS2R10, TUSC3, YY2, SLC39A13-AS1, UBA3, ELMOD1, KCTD6, HYAL4, OR4K14, FGF12, HTR3E, ETFRF1, GOLGA8N, OR8U1,
RRAGB, OR10K1, TRAPPC3L, RIPOR1, GSTA5, ZNF536, FOXC2, SSU72L6, SLC15A5, FAABTP, ZMPSTE24, ASB11, NPFFR2, ITGBL1, NFAT5, OR51A7, OSTN, CPA5, TRIP4, HECA, FABP9, ZRANB1, OR10K2, PCLAF, TMEM225B,
OR13C5, GPHRA, RRH, ERCC1, WFDC10A, EYS, SMARCAD1, PGC, SLC38A1, TRAFD1, ENTHD1, PRR20E, PCDHA11, IL17F, FCRLB, KLHL41, IFNE, OR9K2, C6orf89, TAX1BP1, KIF2B, SRI, OR10AG1, CATSPERB, KRTAP2-2,
OR52N4, SOSTDC1, AGR3, GRWD1, PLXNA4, OR5AR1, LYRM7, OR6C3, MYH1, TRIM51G, ZNF117, OR52A1, EVI5, ERV3-1, OR4N2, MMP12, MAGOHB, ZNF681, ZNF708, DLC1, IGSF5, GNL3, TMPRSS11F, BTLA, EXOSC10,
SPRYD4, DDI2, MRPL48, WDR76, CACNG8, ETNK1, MFAP1, MEF2C, PMF1-BGLAP, CPNE2, OR4F17, NIPSNAP3A, LIPI, GOLGA8T, GOLGA8H, GOLGA8J, DLX1, CHCHD2, CD200R1, TAAR9, NDNF, GJE1, OR8H3, TRIM22, MSRB3,
GNG11, CD200R1L, NKAPL, GOLGA1, DNM3, PEX7, VPS72, ZNF124, L3MBTL1, NPVF, OR8B3, AFF3, BMPER, ALMS1, FSTL5, OR10G8, POLR1B, OR5V1, TBR1, OR4Q2, HIVEP2, OR1C1, NDEL1, TSPAN19, ABCB1,
CCDC152, PDE8B, LRRIQ1, GMNN, SLC5A12, GABRA1, FNDC7, OR6Y1, KRT24, OR4C6, CD163, ZMAT4, TRIM64, BUB1B-PAK6, RBM33-DT, IGF2R, DEFB113, CYP3A43, KCNMB3, CELF5, LGSN, B3GLCT, ITGAV, OR8J3, SULT1E1,
MSR1, UNCX, OR2L3, OR1B1, GLMN, STRADB, OR5I1, RNASEL, MACC1, LUZP2, SPINK14, OR4K5, NME9, IQCJ, CXXC4, TMEM176B, SNRPN, IDO2, MYH15, MYPN, CYLC2, NEBL, ZNF585A, TMEM126A, SPRY1,
MYH4, OR13C2, COX7A2L, PI3, RBM27, MUC7, P2RY12, PREX2, SPINT4, BMP4, OR4C13, MSS51, OR1A2, UMPS, PPARG, NEO1, OR6C2, STXBP3, OR6K3, UTS2, MON1B, PRR23D2, H2AC11, HLA-DQB2, RGS1,
SALL4, SLC13A1, DUSP28, ANKUB1, ZBBX, EIF4EBP2, PITRM1, RASSF6, OR8S1, CUBN, POSTN, KIAA0408, TBL1X, OR2L13, OCLN, UBN2, MTR, NKAPD1, SLC25A33, FSHB, CENPI, SPACA7, PNKD, PSMB1, FOXN3,
ACSS3, LSM6, PSKH2, RBMXL2, FBXO38, EPYC, OR9Q2, OMD, FUNDC2, DCAF8L2, ACAD10, BPIFC, ANGPTL3, IQCB1, CHD1L, RNF133, AFF1, CA1, DMAP1, TM4SF4, PCDHB6, CD40LG, CTR9, KRTAP22-2, MTMR9,
TFEC, OPN5, GPR87, HTR3B, MTFP1, SLC2A2, ITPRID1, RIPPLY2, ZNF212, RERGL, GTF2H2C, DIDO1, PRPF18, TAS2R13, ASMT, KIT, VCX3B, H4C7, SPATA9, INVS, CHGA, OR1Q1, DDX60L, LRRC70, TSPAN6,
ALPK3, ABCA6, SSU72L3, INSL5, SLC24A4, NAPG, EHHADH, DYRK1A, TOX4, RTTN, OR6N1, ZC3HC1, TAF7, GATM, AFG2B, PGBD2, TAF1B, DDX42, MLANA, IQCF1, OOSP4A, PSMA7, TVP23C-CDRT4, ICE1, AGXT,
OR4L1, ZFHX4, STARD3NL, FANCC, OR14J1, SCO1, PCDHA10, IL15, MS4A1, LRRN3, OR9I1, MPV17L, FYCO1, OR5L1, OR5L2, LPAR4, OR2AP1, CLPSL1, TRPM8, MFN1, FRMPD4, RNASE9, GPA33, PCGF6, CR2,
METTL2B, NDUFA8, GRIA1, ASB14, NBPF19, CNTNAP2, IFNAR1, GFRA1, VANGL2, DUXB, MAPRE2, APOOL, CRYAB, GJA8, SLCO1B3, PTPRQ, OR7C2, SCYL2, SLC9A4, CLEC17A, CDKL4, TRPA1, SAMD9L, ASB4, KLB,
GRID2, MIPEP, FMO4, CAPN7, CLDN12, DEFB130A, FAM240A, ARTN, GOLGA8Q, EVI2B, SPATA13, LHX8, GSTA1, GSTA2, GFRAL, VHL, SMR3A, GABRR2, MAB21L2, TDRD15, NOX3, UBQLNL, GLYATL3, OR5T1, PCDHGB7,
MORC4, OR2T11, MANBAL, DEFB112, CCNJ, PAQR3, SLITRK5, SLITRK1, FLG2, A1CF, ERCC6L, PPP1R12B, MMP10, IL33, CD101, POLR1A, NMUR2, PRR27, OR4P4, TCEAL2, CLCN5, DNAJA1, ADH6, ERC2, FAM216B,
GNAS, GIMD1, TPX2, ICOS, RFTN2, COX15, BRINP2, TNFAIP3, DEFB106A, SERF1A, SERF1B, CYLD, OR5F1, GIMAP2, APTX, CACNA1D, KCNJ2, OR10A7, AMTN, SCARB1, GLYAT, TTC39C, FAM24A, OR11H7, TMPRSS11D,
LIPK, PCDHA5, PCDHB15, MLPH, STAM, FIGN, NUBP2, PTP4A1, ATP12A, MSX2, CASP10, ZFP1, NPIPB11, TMEM178A, PBRM1, TOR1AIP1, MS4A3, ZSCAN30, FMO3, ZNF195, HRNR, CLDN17, AK5, PRXL2A, FAM240B,
MIURF, CSNK2A2IP, CFAP126, RFPL4B, HMBS, OR8B2, KBTBD2, TRAK2, EXT2, THYN1, CER1, ZDHHC22, GABRR3, KLHL5, UBAP1L, MMP1, NDUFAF5, ZNF93, EYA4, MDFI, CFAP54, PBX1, LGALS3, TRPC5OS, TMCO5A,
OR1L3, PRAMEF26, HAUS6, ZBTB40, CCNB3, OR4F15, HEATR3, NTRK2, OR2A1, PTPRU, OR51B4, NUP205, RGS21, CDKL1, TMEM260, AP1AR, SYNGAP1, KNL1, TCIM, PLAAT1, TMEM273, MINDY4B, SSU72L2, COL14A1, SUGCT,
FKBP14, HLA-DMB, CDC42EP3, GPRC6A, SPTA1, FAM204A, SMU1, OR13G1, DCD, GLRB, IGSF6, TRIM6-TRIM34, NFATC4, ACY1, PCDHGA3, PCDHGA7, HESX1, POLR3F, RPL4, DEFB107B, OR2M3, GLRX2, LYG2, CERKL, HDAC1,
OR5T3, ERMN, DEFB114, DEFB110, DEFB119, PRKG2, AGBL5, ADAM20, HTN3, ALG13, CEACAM21, CREB5, XPOT, CENPF, ARHGEF26, GYS2, REPIN1, CDC73, PMEL, NUDCD1, SLCO1B1, GUCY2D, FABP2, ERMP1, OR4K2,
HMSD, DUSP12, CASP1, KRT23, ZNF664, UGT1A3, LURAP1L, COL4A6, COL4A5, TAS2R9, IMMP1L, OR5H6, PCDHB14, CCNG1, GZMH, PM20D2, AP5M1, LEKR1, PLN, TRPC1, EIF4H, TUT7, BRD3OS, ETFBKMT, CMKLR2,
NREP, CDH19, TMED6, AQP9, KRTAP20-3, DDX56, ZFC3H1, EYA1, TGFBR1, VRK1, MUSK, ATP6AP2, DMTF1, C1QTNF1, OR5M8, CARMIL1, STMP1, SLC18A1, STS, IFT88, SERPINB8, KLHL10, OR8B8, XIRP2, CLEC9A,
SMIM19, DCTN3, CDCA7, FBXO45, VWA2, MAPK6, CCL18, CDKN3, OR5D18, HOOK3, MAP3K19, GPBP1, CCDC54, KRTAP21-3, KRTAP21-2, OR2T10, OR2T12, HTR2A, TM9SF4, TSPAN32, PRKG1, UFM1, ZNF737, CD83, LONP2,
TGM5, OR10G9, ANGPTL1, AHSP, WNT5B, SGMS2, GALNT3, ANKRD30B, DHRS9, KRTAP4-9, TENM3, TDO2, SNTG1, ZNF879, THSD1, TMC1, TAS2R16, CDK10, B3GNT4, OR52J3, DYNC2H1, TRIM43, DIMT1, OR1L4, OR13C4,
FMN2, SDCBP, ACTBL2, ARSF, CEPT1, PBOV1, SNX7, TUBB6, LOC100996750, NNT, CCZ1B, OR6M1, OSBPL9, LMO1, GJA10, NME5, TBX19, CASP4, PRODH2, AIG1, FGL1, SEZ6, OR8A1, KIAA1586, RBBP6,
ABCC2, COL4A2, IPO11, OR5AL1, PCDHGA10, RTCA, OR4N5, CAPN11, PCDHA7, PCDHB12, FNTA, ITFG1, NT5C3B, DEPTOR, DNASE2B, PHKA1, PLEKHA6, FBXW10, SLAMF7, RARS2, ORC3, TNPO1, GAPT, USP43, ANO5,
PKD2L2, OR2T8, BMP10, MYH8, GPR34, HAO1, RTRAF, GRAMD2B, GET1, SELENOK, CENPVL1, DEFB109B, PPIAP39, ZNF892, OR5D3, CCDC175, KRTAP26-1, DDI1, NCOA7, ATP10B, WWP1, SLC17A8, CNGB3, ZNF426, PCDHGA2,
PCDHGA1, TRIM58, MAB21L3, SERINC3, BTNL8, SPIRE2, ZNF706, MYO3B, CALCRL, EFHC2, ODAM, ZKSCAN2, LRRFIP2, RHAG, SNTN, LRRC39, ANXA9, ASCL5, CYP4B1, KRTAP4-6, CCDC82, BRPF3, PRAMEF8, SLC39A12, TMEM125,
OR52B6, GLRA2, OR4C15, B3GALT1, GPR22, JRKL, ATP11A, RXFP1, USP25, PLAUR, NSMCE1, ZNF99, FRMD6, TLE4, MAGEB2, NUBPL, ARL8B, METAP2, OR6F1, JADE3, JCAD, SHLD2, H2BC5, TAFA4, CALHM4,
FTCDNL1, SRD5A3, COBLL1, LGALS9C, HFE, DCN, CTAGE8, PAGE5, DBR1, PLCL2, EED, POLN, APBB2, PFKM, OR5D16, WDR41, JAK2, GLRX5, PIH1D2, EFCAB3, PAG1, UGT3A1, ZNF670, PRSS56, ZFP69,
ABCA10, SCN3A, IL36RN, ZNF292, TMEM156, HTR4, PM20D1, GEMIN8, OR10G3, SAYSD1, ZFP37, WFDC11, TECTB, RAVER2, ANKRD44, VLDLR, THEMIS, TRIM49D2, OVCH2, CMTR1, OR2G6, CRYGS, HEPACAM2, GNAO1, HAUS3,
OR4S2, HSD3B2, SLC16A9, PSMC2, OR10A3, UGT1A5, CRB1, CD1E, FCGR1A, LRRTM3, BCAP29, HINT3, RBBP5, PCDHA6, OR6C6, OR2J1, S1PR1, SYK, IL9, RB1CC1, OR5M3, IL38, CSGALNACT2, RSPH4A, BAZ1A,
SEMA4B, ZC3HAV1, PRPSAP2, PCDHGA9, SEPTIN14, MRPL58, RARS1, SELENOI, WDCP, STRIT1, MYLK4, HELQ, MRPS18C, ODF2L, LPXN, EIF3B, TRIM64B, ABCC1, HBB, SNX8, SERPINA10, ADPRH, MAGT1, RIN2, OR8B4,
ALDH1B1, ZNF493, USP18, RWDD2A, TEX12, WDR7, PROSER1, WDR49, OXSM, ZNF789, SUPT20HL1, SULF1, FLVCR1, B4GALT3, MAGEB17, USP30, DEFB134, SZT2, MAVS, PPP1R36, LANCL2, PRCP, PPIP5K2, OTX1, MED8,
HIGD1B, RNASE3, OR5M10, FBXL15, TMEM74, ATG10, OR2B2, COQ10B, ENPP4, COX4I1, CETN3, IL36G, PTPRC, PTPRM, GIN1, NXPE1, ANXA10, SUMO4, OR2A14, OR6K6, CPAMD8, CNTN5, OR10C1, PELI2, TMPRSS3,
A4GNT, GORAB, ZNF728, KHDC4, SLF1, SHLD1, OR9H1, SCPPPQ1, TSPAN15, SLAIN2, TAC4, CNPY2, SLC30A10, BNIP3L, TXNDC15, SCN8A, ROBO2, FAM86B1, RAB14, VIT, ING3, VWA5A, WNT16, CADPS2, CFI,
DLGAP5, TSPAN13, IFI35, ZNF674, COL5A2, BDNF, NUDT19, TDRKH, WASF2, OR5K3, CYTIP, ZCCHC8, TMPRSS11B, PRPS1L1, GLIPR1L2, CHURC1-FNTB, FASLG, STX19, MRPL33, SOAT1, RMND1, CKAP5, CLRN3, USO1, KCNJ13,
PXDNL, SOCS4, OR5M1, DCPH1, ANKRD46

Gene list: MNX1
motor neuron and pancreas homeobox 1. This gene encodes a nuclear protein, which contains a homeobox domain and is a transcription factor. Mutations in this gene result in Currarino syndrome, an autosomic dominant congenital malformation. Alternatively spliced transcript variants encoding different isoforms have been found for this gene. [provided by RefSeq, Sep 2009] (NCBI Entrez Gene Database, 3110)
Link: https://ncbi.nlm.nih.gov/gene/3110
